FAM122B
Homo sapiens, Harmonizome dataset Pathway Commons Protein-Protein Interactions

family with sequence similarity 122B.  (NCBI Entrez Gene Database, 159090)

Link: http://www.ncbi.nlm.nih.gov/gene/159090
Set type: interacting protein
Association: protein-protein associations from low-throughput or high-throughput protein-protein interaction data
Measurement: association by data aggregation

Genes (152):
AGGF1, AHCYL1, AHCYL2, AMOTL2, AP3M1, ARHGEF10, ARMC8, ARSB, ASPM, ATAD3B, ATE1, BCR, BOP1, C11orf58, CAVIN1, CAVIN3, CEP170, CHM, CNMD, COPS6, COPS8, CRTAP, CS, CSNK2A1, CSNK2A2,
CSNK2B, CSPP1, CTNND1, CUL4B, DDX19B, DKC1, DMWD, DOCK7, EIF3A, EIF3H, ERBIN, FAF1, GPN1, GPN3, HSP90B1, HSPA8, IK, IKZF2, IL4R, IQCE, IWS1, KDM4A, KIF25, KNDC1, LMNA,
LMO7, LRPPRC, MAGED4, MAP1B, MAX, MFGE8, MICALL2, MIOS, MIPEP, MLH3, MPST, MYC, MYCBP2, NAF1, NAV2, NELFE, NHP2, NLRX1, NOP10, NRF1, NRXN3, NUP188, NUP214, NUP42, NUP62,
NUP88, NUP93, NUP98, P3H1, PDZD2, PHLPP1, PHLPP2, POLA1, POLA2, POLR2G, POLR2I, POLR3A, POLR3B, POLR3E, POLR3H, PPIB, PPP1R9A, PPP1R9B, PRIM1, PRIM2, PRKD2, PRKD3, PSME3, PTPN14, RAB11FIP5,
RAD51AP1, RAE1, RBM8A, RCOR3, RIMS2, RIN3, ROBO2, SART1, SCO2, SDK1, SEC31B, SEH1L, SET, SF3A1, SF3A2, SF3A3, SHQ1, SMU1, SPATA31E1, SPEG, STK11, SUMO2, SUPT6H, TARBP1, TCOF1,
TJP1, TJP2, TP53, TRMT11, TTN, TUBA4A, TUT4, UBA52, UBC, UBR5, UFD1, USP1, USP12, WDR20, WDR24, WDR26, WDR48, WDR59, WDR70, WDR75, WRN, XDH, XYLT1, YLPM1, ZBTB2,
ZBTB33, ZNF639
